Organism: Homo sapiens
Source: Harmonizome dataset GeneRIF Biological Term Annotations
Set type: biological term
Association: gene-biological term associations from literature-supported statements describing functions of genes
Measurement: association by literature curation

Genes (73):
- HAMP (hepcidin antimicrobial peptide)
- IGF1 (insulin like growth factor 1)
- ADIPOQ (adiponectin, C1Q and collagen domain containing)
- CD55 (CD55 molecule (Cromer blood group))
- TXNIP (thioredoxin interacting protein)
- APOC3 (apolipoprotein C3)
- C5AR2 (complement C5a receptor 2)
- LCAT (lecithin-cholesterol acyltransferase)
- CCR5 (C-C motif chemokine receptor 5)
- MTRR (5-methyltetrahydrofolate-homocysteine methyltransferase reductase)
- CCL2 (C-C motif chemokine ligand 2)
- CYP7A1 (cytochrome P450 family 7 subfamily A member 1)
- FADS3 (fatty acid desaturase 3)
- APOA5 (apolipoprotein A5)
- SCD (stearoyl-CoA desaturase)
- XDH (xanthine dehydrogenase)
- RXRG (retinoid X receptor gamma)
- PON1 (paraoxonase 1)
- CXCL12 (C-X-C motif chemokine ligand 12)
- CD36 (CD36 molecule (CD36 blood group))
- AS3MT (arsenite methyltransferase)
- OSBPL10 (oxysterol binding protein like 10)
- MIR370 (microRNA 370)
- ADRB3 (adrenoceptor beta 3)
- PPARA (peroxisome proliferator activated receptor alpha)
- ACSL3 (acyl-CoA synthetase long chain family member 3)
- PTGS1 (prostaglandin-endoperoxide synthase 1)
- CYP2C19 (cytochrome P450 family 2 subfamily C member 19)
- TNF (tumor necrosis factor)
- FN1 (fibronectin 1)
- CCL5 (C-C motif chemokine ligand 5)
- RETN (resistin)
- REN (renin)
- FABP4 (fatty acid binding protein 4)
- APOA2 (apolipoprotein A2)
- VEGFA (vascular endothelial growth factor A)
- USF1 (upstream transcription factor 1)
- NAMPT (nicotinamide phosphoribosyltransferase)
- ACSL5 (acyl-CoA synthetase long chain family member 5)
- AKR1B1 (aldo-keto reductase family 1 member B)
- APOB (apolipoprotein B)
- NFKB1 (nuclear factor kappa B subunit 1)
- PNPLA2 (patatin like domain 2, triacylglycerol lipase)
- CP (ceruloplasmin)
- MMP3 (matrix metallopeptidase 3)
- VEGFB (vascular endothelial growth factor B)
- IRS1 (insulin receptor substrate 1)
- APOA1 (apolipoprotein A1)
- SELE (selectin E)
- SERPINE1 (serpin family E member 1)
- MMP14 (matrix metallopeptidase 14)
- CPE (carboxypeptidase E)
- CDKN2B (cyclin dependent kinase inhibitor 2B)
- PCSK9 (proprotein convertase subtilisin/kexin type 9)
- SREBF1 (sterol regulatory element binding transcription factor 1)
- CDH5 (cadherin 5)
- HIF1A (hypoxia inducible factor 1 subunit alpha)
- C3 (complement C3)
- APOE (apolipoprotein E)
- MIR24-1 (microRNA 24-1)
- ESR1 (estrogen receptor 1)
- ENPP1 (ectonucleotide pyrophosphatase/phosphodiesterase 1)
- CETP (cholesteryl ester transfer protein)
- LEP (leptin)
- AGER (advanced glycosylation end-product specific receptor)
- MTHFR (methylenetetrahydrofolate reductase)
- LDLR (low density lipoprotein receptor)
- FABP2 (fatty acid binding protein 2)
- OSM (oncostatin M)
- SLC2A4 (solute carrier family 2 member 4)
- PPARG (peroxisome proliferator activated receptor gamma)
- LPL (lipoprotein lipase)
- MIR122 (microRNA 122)

Gene list: hyperlipidemia
Abnormally high level of lipids in blood.. Conditions with excess LIPIDS in the blood. (Experimental Factor Ontology, EFO_0003774)
